polyploidy
Mus musculus (genes given as human orthologs), Harmonizome dataset MPO Gene-Phenotype Associations

Link: http://www.informatics.jax.org/searches/Phat.cgi?id=MP:0004025
Set type: phenotype
Association: gene-phenotype associations from phenotyping studies of knockout mice
Measurement: association by various assays depending on phenotype

Genes (22):
ACD, ANP32B, AURKB, BTRC, CHEK2, ERCC1, GATA1, H3-3A, LATS2, MCM8, MCM9, NEK7, PELO, PLK3, PTPN11, RB1, SGO1, SUDS3, TP53, TP73, TPX2, TRIM24
